telomerase RNA binding
Rattus norvegicus, Gene Ontology annotations

Binding to the telomerase RNA template.

Identifier: GO:0070034
Parent terms: is a RNA binding
Aspect: molecular function
Evidence codes: IBA biological aspect of ancestor; IEA electronic annotation; ISO sequence orthology; ISS sequence or structural similarity

Genes annotated directly (4):
- Dhx36 (DEAH-box helicase 36): enables, ISS; IEA; ISO
- Nop10l1 (NOP10 ribonucleoprotein like 1): enables, IBA
- Tep1 (telomerase associated protein 1): enables, IBA; ISO
- Wrap53 (WD repeat containing, antisense to TP53): enables, ISS; IEA; ISO

Genes annotated directly: enables, ISO (10):
Dcp2, Dkc1, Gar1, Hnrnpc, Hnrnpu, Naf1, Nhp2, Pinx1, Snrpd3, Tent4b

Genes annotated directly: enables, IEA; ISO (4):
Exosc10, Parn, Snrpb, Xrn1

Genes annotated directly: enables, IBA; IEA; ISO (4):
- Nop10 (NOP10 ribonucleoprotein)
- Smg5 (SMG5 nonsense mediated mRNA decay factor)
- Smg6 (SMG6 nonsense mediated mRNA decay factor)
- Tert (telomerase reverse transcriptase)
